# hexose transmembrane transport

Organism: Caenorhabditis elegans
Source: Gene Ontology annotations
Aspect: biological process
Evidence codes: IEA electronic annotation

The process in which hexose is transported across a membrane. Hexoses are aldoses with a chain of six carbon atoms in the molecule.

Genes annotated directly: involved in, IEA (21):
- C03B1.7 (uncharacterized protein)
- Y61A9LA.1 (Major facilitator superfamily (MFS) profile domain-containing protein)
- Y39B6A.41 (Major facilitator superfamily (MFS) profile domain-containing protein)
- ZK829.9 (Major facilitator superfamily (MFS) profile domain-containing protein)
- F11D5.7 (Major facilitator superfamily (MFS) profile domain-containing protein)
- Y39E4B.5 (Major facilitator superfamily (MFS) profile domain-containing protein)
- C03B1.13 (Major facilitator superfamily (MFS) profile domain-containing protein)
- K08F9.1 (Major facilitator superfamily (MFS) profile domain-containing protein)
- fdgt-2 (Major facilitator superfamily (MFS) profile domain-containing protein)
- F53H8.3 (Major facilitator superfamily (MFS) profile domain-containing protein)
- F48E3.2 (Major facilitator superfamily (MFS) profile domain-containing protein)
- K08H10.6 (Major facilitator superfamily (MFS) profile domain-containing protein)
- C35A11.4 (Major facilitator superfamily (MFS) profile domain-containing protein)
- Y37A1A.3 (Major facilitator superfamily (MFS) profile domain-containing protein)
- K09C4.5 (Major facilitator superfamily (MFS) profile domain-containing protein)
- R09B5.11 (Facilitated glucose transporter homolog)
- K09C4.1 (MFS domain-containing protein;Major facilitator superfamily (MFS) profile domain-containing protein)
- K09C4.4 (Major facilitator superfamily (MFS) profile domain-containing protein)
- F11D5.5 (MFS domain-containing protein)
- F13B12.2 (Major facilitator superfamily (MFS) profile domain-containing protein)
- slcf-2 (Major facilitator superfamily (MFS) profile domain-containing protein)

Further genes annotated to more specific terms (1):
- fdgt-1 (Facilitated glucose transporter protein 1)

Identifier: GO:0008645
Parent terms: is a monosaccharide transmembrane transport
Child terms with annotated genes: D-glucose transmembrane transport (1)
